Organism: Mus musculus
Source: Enrichr library miRTarBase 2017
Set type: experimentally supported targets of a microRNA
Resource: http://mirtarbase.mbc.nctu.edu.tw/

Genes (29):
Apaf1 Bax Bbc3 Fas Fbxl17 Fhip2b Gprasp3 Hspa12a Hycc2 Il17ra Itpk1 Jak1 Lmnb1 Lrch1 Map7d1 Mbd4 Mtss1 Nell2 Pde10a Pou4f2 Ptpre Rbm44 Runx2 Smad5 Stat1
Stat6 Tgfb2 Tnfaip3 Zfp488

Gene list: mmu-miR-23a-3p
